microRNA set: CCDC113
Species: Homo sapiens
Database: miEAA, miRTarBase mature

microRNAs (17):
- hsa-let-7e-5p
- hsa-miR-22-5p
- hsa-miR-25-3p
- hsa-miR-3144-5p
- hsa-miR-3189-3p
- hsa-miR-3191-3p
- hsa-miR-32-5p
- hsa-miR-363-3p
- hsa-miR-367-3p
- hsa-miR-4652-5p
- hsa-miR-500a-3p
- hsa-miR-508-5p
- hsa-miR-6512-3p
- hsa-miR-6720-5p
- hsa-miR-766-3p
- hsa-miR-92a-3p
- hsa-miR-92b-3p
